X-linked intellectual developmental disorder 109
Xenopus tropicalis, Alliance of Genome Resources disease annotations

A syndromic X-linked intellectual disability characterized by mildly to moderately impaired intellectual development associated with learning difficulties, communication deficits, attention problems, hyperactivity, and autistic behavior and that has material basis in disruption of the FMR2 gene (AFF2), either by expansion of a CCG repeat in the 5-prime untranslated region or by deletion.

Identifier: DOID:0080984
Synonyms: AFF2-related condition; fragile site on chromosome Xq28; fragile XE syndrome; FRAXE; FRAXE mental retardation syndrome; FRAXE syndrome
Parent terms: is a syndromic X-linked intellectual disability; is a X-linked recessive disease; is a fragile X syndrome
Evidence codes: IEA electronic annotation

Associated genes (1):
- aff2 (AF4/FMR2 family member 2): implicated via orthology, IEA based on AFF2 (Hsa)
